Organism: Mus musculus
Source: miEAA, GO Annotations indirect mature

microRNAs (35):
mmu-miR-466j, mmu-miR-5119, mmu-miR-190a-5p, mmu-miR-324-3p, mmu-miR-136-5p, mmu-miR-669m-5p, mmu-miR-669f-3p, mmu-miR-344d-3p, mmu-miR-466k, mmu-let-7b-5p, mmu-miR-758-3p, mmu-miR-34b-5p, mmu-miR-344e-3p, mmu-miR-153-3p, mmu-miR-199a-5p, mmu-miR-466h-5p, mmu-miR-205-5p, mmu-miR-301b-3p, mmu-miR-466i-5p, mmu-miR-17-5p, mmu-miR-466l-5p, mmu-miR-712-5p, mmu-miR-466m-5p, mmu-miR-340-5p, mmu-miR-362-5p,
mmu-miR-181a-5p, mmu-miR-298-5p, mmu-miR-410-3p, mmu-miR-541-5p, mmu-miR-466d-5p, mmu-miR-3071-5p, mmu-miR-216a-5p, mmu-miR-7b-5p, mmu-miR-15a-5p, mmu-miR-466n-5p

microRNA set: voltage-gated calcium channel complex (GO:0005891)
